GNB4
Homo sapiens, miEAA, NPInter mature

microRNAs (29):
- hsa-miR-4252
- hsa-miR-589-3p
- hsa-miR-765
- hsa-miR-633
- hsa-miR-429
- hsa-miR-302a-3p
- hsa-miR-3125
- hsa-miR-376a-5p
- hsa-miR-548x-3p
- hsa-miR-1321
- hsa-miR-302b-3p
- hsa-miR-4311
- hsa-miR-302d-3p
- hsa-miR-3065-3p
- hsa-miR-124-3p
- hsa-miR-22-3p
- hsa-miR-135a-3p
- hsa-miR-6835-3p
- hsa-miR-513b-5p
- hsa-miR-506-3p
- hsa-miR-603
- hsa-miR-27b-3p
- hsa-miR-144-3p
- hsa-miR-2115-3p
- hsa-miR-877-3p
- hsa-miR-200b-3p
- hsa-miR-374a-3p
- hsa-miR-125b-2-3p
- hsa-miR-497-3p
